GO term: response to diphenyl ether
Species: Mus musculus
Database: Gene Ontology annotations
Description: Any process that results in a change in state or activity of a cell or an organism (in terms of movement, secretion, enzyme production, gene expression, etc.) as a result of a diphenyl ether stimulus.
Identifier: GO:1901497
Parent terms: is a response to ether
Aspect: biological process
Evidence codes: IEA electronic annotation

Genes annotated directly (1):
- Cyp1a1 (cytochrome P450, family 1, subfamily a, polypeptide 1): involved in, IEA
